Organism: Homo sapiens
Source: Harmonizome dataset DisGeNET Gene-Disease Associations
Set type: disease
Association: gene-disease associations curated from genetic association studies
Measurement: genetic association by data aggregation from genome-wide association and other genetic association studies

Genes (843):
NIBAN2 ITGA2 NAV2 FAF1 PEPD CACNA2D1 GDF15 SEMA5B PCYT1A FSD1L KCNK9 SRA1 CCN2 USP3 NR3C1 DCBLD1 APOA1 SLC27A6 POTEM ADRB1 DNAH10 MVP CHGA TWNK EGFR
KCNAB2 MAP3K7 ROS1 PPARGC1A SALL4 SHC1 WWC1 AGER UBC TTR GSN NOS2 ADCYAP1R1 HSPB2 CYP3A5 CCR2 NHERF2 SLC52A2 MT3 LIMK1 SNRNP27 IRF2BPL MMP3 MLLT6 PITX2
EDN1 FGF5 TH IL27 TSPAN33 KLF6 SCN2A ATG7 SOAT1 POLG2 VPS51 F5 NR1I2 SLC25A20 INPP5D CASP3 CDKN1A IL1A PDAP1 SCN10A SPATS2L CYP11B2 NOX4 UCHL1 TRAF6
HSPA4 WNT5A ITGA5 PVR HBEGF GREM2 SSPN EFNA5 TRAP SMAD7 CALU SLC30A1 KCNQ5 SGSM3 SMIM10L2A IL1B ITPK1 SCN3B KIF3C PPP2R3A TNFRSF11A CLCN6 RAC1 IFNB1 PPM1K
PTX3 NGF ZAP70 REG1A PLAT AKAP6 SLC25A26 GCG CD2AP RYR2 RETN ARHGAP10 LAD1 SLC39A8 HRC PKD2L2 ARNT2 PKD2 ABCB4 PLEC ERBB4 FBXO32 RRAS IGF1 VOPP1
NPPB ACE ESR2 PEX26 UBE4B PLA2G7 SLC35G1 MMP2 GCKR REEP3 PDK4 SLCO6A1 KCNJ11 HERC1 SGCA TCFL5 KCNK3 HMGB1 FILIP1L MUC16 KCNN2 SH2B1 KCNK1 CTSC CRYGC
ADA DPP4 MMRN1 ALDH1A2 SCN2B PROC CD55 CAND2 PRPF31 CACNA2D4 GCH1 PSMB8 CES1 CAPN1 GLP1R XK SCN5A SCMH1 EBPL MMP28 JPH2 MS4A1 RPS2 TIMP1 ANAPC10
TGFBR1 C1QL1 AGTR1 COL9A3 SOX15 TBX5 GGT1 TSC2 WNT1 PTGS2 TRIM72 BEST3 MSR1 TFPI SESN2 PLN CEP85L MYO18B ITPR1 CLIC2 FLOT2 ZNF462 VWF PPP1R3A MAP3K7CL
HCN2 KCNE2 CCL2 CALR FKBP1A SIRT1 FASTK ARID3B ERCC6 TNFSF13 CXCL8 VEGFD ZPR1 MAP2K1 CELSR2 PRRX1 HAVCR1 BCL2A1 F10 CYP2C9 TAT THRB PAPOLA TNNI3 RPS27A
CAP2 CASP1 FOXK2 LY96 FCGR3B PPBP KCNE4 XPO7 CHI3L1 CPM GGCX NFATC3 COG5 ECT2 FGF23 SUN1 MYL4 WASF1 NR3C2 SYNE2 COL9A1 SELP GJC1 TGFB1 TRA
PPARG CACNA1C GJA4 IL6 LEP FOS BTK CFL2 TNNI3K SH3PXD2A EPO BAZ1B GRK5 GGTLC1 SCN8A MTR CDK6 G3BP1 PRKCD ACSS2 ABO ZNF143 EHMT1 IFNG ACTG1
MSRA WWP1 CCDC141 TBPL1 THBS2 CXCL12 COL1A2 LOXL2 PELI1 TMEM43 SLIT3 KCNK13 INCENP KCNJ3 WNT8A CAVIN1 P2RY12 CASP8AP2 GOSR2 VASP STK11 LIPC SLC30A3 SLC6A8 TRPM6
CACNB2 ALPK1 EDNRB CYP2C19 FANCF INPPL1 FANCC PRSS21 F8 FGF21 SIGMAR1 MYOT EDN2 C1QTNF9 ZHX2 MYBPC3 EPHA3 PLA2G15 HGS UTS2 RGPD2 ECRG4 WNT3A PTPRC ACTN2
FGFR4 SPATC1L MET SERPINA3 ANGPT2 POLG CTNNB1 CAPN2 APLNR MYZAP ENO2 MMP7 NEBL FBN1 NHS REN SHOX2 THOP1 KRT20 ABCB1 FSD1 NPPA VCAM1 ADM NPY4R2
LRRC10 CYP3A4 GRHL1 CTRL SUGP1 LCAT STAR RPE SLC35F1 CASP9 NOC2L CNTN5 CEP68 ALDH2 NOG RHOA CBLIF RMC1 THBD CGA PARP1 LMNA RECK NRG1 CUX2
SOD1 CCN1 PCLAF SLC2A3 FBRSL1 MIF PCSK9 MPO TYRP1 PLCG1 TIMELESS JTB ACP3 PDGFRB PDZK1IP1 DDT HAND2 PLCXD2 AKT1 NKX2-6 CASZ1 LIPE MAP2K4 SYNPO2L ATF4
CSE1L PHLDA1 NLRP6 RBM20 MRPS30 STIP1 COL1A1 GSK3B TNFSF10 NPR1 MFRP CRP TRPC1 DTNA SLC33A1 PRM3 LRMDA LBR CREM SHBG ST13 CAAP1 IL37 PTPN11 STS
NFATC4 KCND3 GPT CCDC92 MAPK1 COG2 SCN1B PPOX PRKCB CASP8 MAPT POLK RAPGEF3 PIK3CB CD44 TNFRSF11B CETP ACVR1B MMP9 KCNJ2 ANK2 KCNB1 ADAM15 CYP4F2 TIMP2
CAT MYH7 EZH2 FABP3 GTF2I PPFIA4 NPTXR GDF7 PTK2B SORL1 SLC28A1 PHLDB2 AOPEP SLC25A4 KCNE5 REEP1 NACA SMAD3 GLS GATA4 KCNA5 CAV2 LRIG1 ATXN3 FOLH1
ZNF415 KCNIP2 USP9X PENK TGFBI HSPA8 GNB4 PKP2 PSMB10 TERT SULT2A1 ADRA2C GJA5 FTO BAX CAV1 INSRR CHAT TUBA8 ALB GSTK1 GATA5 SNX17 HARS1 DAB2
NR4A3 KCNIP1 SIL1 SIK3 FHL5 ELK3 SMPD1 FADS2 TAC1 CYBB OSM JAML USP34 MLLT10 TIMP4 XXYLT1 BSCL2 MAPK9 SMAD2 PTH ASAP2 ICAM1 CTNNBL1 REG3A SIRPA
ACTG2 TFAP2A ETV1 IL9 F3 KCNJ8 TCF7L2 SOX5 KDM1B TNFSF12 NUCKS1 LRP5 CALCR PLIN2 CAMK2D PPA1 F2 GYPC DGKB NANS ARMH3 SNAI1 GATA6 MINK1 CUL4A
RARRES2 CASQ2 VKORC1 KAT2B ZGLP1 GCOM1 ANXA4 GGTLC3 AGBL4 HSP90B1 BDNF CST3 GNRHR FCGR3A WDR1 F2RL1 TNC RPL3L HSF2 HDAC5 GPD1L ATN1 OPN1SW NPPC S100B
WDHD1 MME TSC1 NQO1 CD68 KCNQ1 PSMD4 MYPN KCNK2 ARIH1 EPHX2 IGFBP7 CSAD NLRP3 PRKRA KCNE3 IGF1R WIPF1 FGB MYOZ1 F7 CYP1A2 KCNN3 MYOCD ATP2A2
APP TRIM69 KCNH2 SERPINE1 ABHD17C HCN4 FADS1 ENPEP MFAP4 HSPG2 HSPB3 TRPC3 CERT1 CD14 TNFSF12-TNFSF13 AGFG2 DLD CTNND1 FABP4 AGT MYH6 HLA-C LPA ASAH1 MARK2
BCHE WNT3 ATXN1 AMACR MTPAP GAP43 HMOX1 MAPK3 CHRM2 HDAC3 CSH2 PIK3CG SLCO1B3 FLVCR1 NDUFS4 HIP1R SERPINC1 ABCB6 RENBP HSPA1L C1QTNF5 ACCS ITGA2B MTHFR RBP4
RRM2B APBB3 TRAF2 KCNK17 COL9A2 HEY2 DECR1 CYP2J2 CREB5 GDE1 RAPGEF5 PAK2 LOC102724197 LGALS3 PSMG1 ADAMTS13 ACOT7 ZCCHC8 UCP1 HTR4 PLG DES SLC6A3 FGF13 CAV3
AVP ITGB2 CP NKX2-5 OAT ARAF SRSF5 CPB1 GMCL1 SLN DPF3 ASAP1 PAK1 HIF1A ITGAM LHX3 LYST ATP6AP2 C1orf185 RLN2 MBD5 CRH EPCAM CXCR2 TP53
HSPB1 ADH1B AHSP CD40 TSPAN31 ATP7B MYO1C HNF4A BCAR1 SPRY1 HSPD1 ELN ARHGEF5 IL18 IL16 IL6R CES2 ATP2A3 ANPEP TTN ENHO SLC22A25 BMP7 NPY4R ARID1A
SLC24A3 F2R KL LOX ZFHX3 DOC2A KCNJ5 ATM IL1RN DESI1 HSD11B2 CYTH1 COL4A2 VEGFA NUCB2 POMC IGFBP3 PHB2 TPO KIT TRPM7 IDE NUP155 ISYNA1 MAML3
ADIPOQ APOE THY1 MMP1 APLN KCNE1 TBL1X IFNGR2 PRRT2 PDGFRA KNG1 LGR5 FRMD4B TSPAN8 CAD GC PIK3CA TAB2 ACE2 PSMB7 ADAM10 RGS6 AKR1A1 CNTN2 BET1
CDK2AP1 ABCA4 CD28 NEURL1 CSH1 SERPINA5 NTF3 NOS3 CD40LG BCL2 GNB3 SMIM10L2B OLR1 HOPX PON1 SLC5A2 COMP IL17D PRKCA SESN3 FGF2 XPO1 TNF DUSP2 HSD11B1
TACR3 SLC9B1 MEX3C TIMP3 PTK2 RNASE1 AGPAT2 GOPC SMUG1 FN1 DCC GLA ELAVL2 SNTA1 GJA1 TUSC2 SELE ABCC9 EMD MYD88 ZPBP2 UST HGF ACTBL2 MCL1
MAP6 CRAMP1 AGXT2 TICAM1 PIK3CD RAF1 PRKAG2 IL10 STAT3 MANF ATP2B1 SCN4B DMD CHAF1A RBBP6 PDE4D NNT KCNK7

Set: Atrial Fibrillation
A heart conduction disease that is characterized by uncoordinated electrical activity in the heart's upper chambers (the atria), which causes the heartbeat to become fast and irregular and has symptoms palpitations, weakness, fatigue, lightheadedness, dizziness, confusion, shortness of breath and chest pain. (Human Disease Ontology, DOID_0060224)
Link: https://www.disgenet.org/browser/0/1/0/C1837014
